microRNA set: PRKCSH
Species: Homo sapiens
Database: miEAA, miRTarBase mature

microRNAs (6):
hsa-miR-92b-3p, hsa-miR-454-3p, hsa-miR-361-5p, hsa-miR-342-3p, hsa-miR-324-3p, hsa-miR-330-5p
